IFT20 (Homo sapiens): relations recorded in curated interaction databases

IFT20 interacts with ABI2 (IntAct/BioGRID/HPRD) [PMID 16189514, 25416956, 29892012, 32296183]; ABI3 (IntAct/BioGRID) [PMID 32296183]; ABTB2 (BioGRID) [PMID 33961781]; AQP1 (IntAct/BioGRID) [PMID 32296183]; ARFIP2 (BioGRID) [PMID 33961781]; ATG16L1 (BioGRID) [PMID 33910006, 37689310]; ATR (BioGRID) [PMID 33961781]; ATRIP (IntAct/BioGRID/HPRD) [PMID 16189514, 33961781]; ATXN1 (IntAct) [PMID 32814053]; BET1 (BioGRID) [PMID 33961781]; BLOC1S2 (IntAct/BioGRID) [PMID 27173435]; BLOC1S6 (IntAct/BioGRID) [PMID 21988832, 32296183]; BORCS6 (BioGRID) [PMID 34079125]; BRK1 (IntAct) [PMID 32814053]; C1orf216 (IntAct/BioGRID) [PMID 32296183]; CCDC51 (BioGRID) [PMID 33961781]; CCHCR1 (IntAct/BioGRID) [PMID 32296183]; CD209 (IntAct/BioGRID) [PMID 32296183]; CENPH (BioGRID) [PMID 29615496, 33961781]; CERT1 (BioGRID) [PMID 33961781]; CLEC4M (IntAct/BioGRID) [PMID 32296183]; CLN3 (IntAct) [PMID 32814053]; CLUAP1 (IntAct/BioGRID) [PMID 27173435, 29615496]; CORO1A (IntAct/BioGRID) [PMID 26186194, 28514442, 32296183, 33961781]; CROCCP2 (IntAct/BioGRID) [PMID 25416956].
IFT20 interacts with CTNNAL1 (BioGRID) [PMID 33961781]; DCTN1 (IntAct) [PMID 32814053]; DEUP1 (IntAct/BioGRID) [PMID 24613305, 25416956, 26186194, 28514442, 33961781]; DISC1 (IntAct/BioGRID) [PMID 17043677, 31413325, 32296183, 33961781]; DNAJC1 (BioGRID) [PMID 33961781]; DSTYK (BioGRID) [PMID 33961781]; DTNBP1 (IntAct/BioGRID) [PMID 25416956, 27173435]; DYNC2H1 (BioGRID) [PMID 33961781]; EBAG9 (BioGRID) [PMID 34079125]; EMILIN1 (IntAct/BioGRID) [PMID 25416956, 32296183]; EPHX1 (BioGRID) [PMID 33961781]; EXOC3 (IntAct/BioGRID) [PMID 28514442, 33961781]; EXOC5 (BioGRID) [PMID 33961781]; EXOC6B (BioGRID) [PMID 33961781]; EXOC7 (IntAct/BioGRID/HPRD) [PMID 16189514, 25416956, 33961781]; FAM114A2 (BioGRID) [PMID 33961781]; FAM81B (IntAct/BioGRID) [PMID 32296183]; FBF1 (BioGRID) [PMID 16189514]; FGFR3 (IntAct) [PMID 32814053]; FGG (BioGRID) [PMID 29615496]; FSD2 (IntAct/BioGRID) [PMID 25416956]; GFAP (IntAct) [PMID 32814053]; GLE1 (IntAct) [PMID 32814053]; GNPAT (BioGRID) [PMID 33961781]; GOLGA2 (IntAct/BioGRID) [PMID 25416956].
IFT20 interacts with GPD2 (BioGRID) [PMID 33961781]; GSN (IntAct) [PMID 32814053]; GSTCD (BioGRID) [PMID 33961781]; HAUS1 (IntAct/BioGRID) [PMID 25416956, 27107012, 33961781]; HAUS4 (BioGRID) [PMID 33961781]; HOMER1 (BioGRID) [PMID 33961781]; HOOK1 (BioGRID) [PMID 29615496]; HRAS (IntAct) [PMID 32814053]; HSDL1 (BioGRID) [PMID 33961781]; HTRA2 (IntAct) [PMID 32814053]; HTT (IntAct/BioGRID) [PMID 23275563, 32814053]; IFT172 (IntAct/BioGRID) [PMID 27173435, 29615496]; IFT22 (IntAct/BioGRID) [PMID 27173435, 33961781]; IFT25 (IntAct/BioGRID) [PMID 27173435, 35271311]; IFT27 (IntAct/BioGRID) [PMID 27173435, 33961781]; IFT46 (IntAct/BioGRID) [PMID 27173435, 33961781]; IFT52 (IntAct/BioGRID) [PMID 27173435]; IFT56 (IntAct/BioGRID) [PMID 27173435]; IFT57 (IntAct/BioGRID/HPRD) [PMID 12821668, 26186194, 27173435, 28514442, 29615496, 32296183 and 1 more]; IFT70A (IntAct/BioGRID) [PMID 27173435, 28514442, 33961781]; IFT70B (IntAct/BioGRID) [PMID 27173435, 28514442, 33961781]; IFT74 (IntAct/BioGRID) [PMID 27173435]; IFT80 (IntAct/BioGRID) [PMID 27173435, 29615496]; IFT81 (IntAct/BioGRID) [PMID 27173435]; IFT88 (IntAct/BioGRID) [PMID 27173435].
IFT20 interacts with KAT5 (IntAct/BioGRID) [PMID 32296183]; KATNIP (IntAct) [PMID 26714646]; KDM8 (IntAct/BioGRID) [PMID 32296183]; KIF1B (IntAct) [PMID 32814053]; KIF20A (BioGRID) [PMID 33961781]; KIF3B (HPRD) [PMID 12821668]; KLF11 (IntAct) [PMID 32814053]; KNSTRN (IntAct/BioGRID) [PMID 32296183]; KPNA2 (BioGRID) [PMID 21988832]; KRT13 (IntAct/BioGRID) [PMID 25416956]; KTN1 (BioGRID) [PMID 29615496]; KXD1 (IntAct/BioGRID/HPRD) [PMID 16189514, 25416956, 33961781]; LAMC1 (BioGRID) [PMID 29615496]; LANCL2 (BioGRID) [PMID 33961781]; LCA5 (IntAct/BioGRID) [PMID 26638075]; LIN9 (BioGRID) [PMID 33961781]; MED29 (BioGRID) [PMID 33961781]; MED30 (IntAct/BioGRID) [PMID 32296183]; MED4 (IntAct/BioGRID) [PMID 25281560, 25416956, 29615496, 33961781]; MIS18A (IntAct/BioGRID) [PMID 32296183]; MKRN2 (BioGRID) [PMID 32460013]; NAP1L1 (BioGRID) [PMID 29615496]; NDC80 (IntAct/BioGRID) [PMID 25416956]; NME8 (IntAct/BioGRID) [PMID 27173435]; NUP54 (IntAct/BioGRID) [PMID 25416956, 32296183].
IFT20 interacts with NUP58 (IntAct) [PMID 32814053]; NUP62 (IntAct/BioGRID) [PMID 25416956]; OR52R1 (BioGRID) [PMID 33961781]; OSBPL11 (BioGRID) [PMID 33961781]; OXNAD1 (IntAct/BioGRID) [PMID 32296183]; PBX4 (IntAct/BioGRID) [PMID 32296183]; PCM1 (IntAct/BioGRID) [PMID 26638075]; PEX1 (IntAct) [PMID 32814053]; PKN3 (BioGRID) [PMID 33961781]; PPP1R11 (IntAct/BioGRID) [PMID 32296183]; PRORP (BioGRID) [PMID 33961781]; PRPH (IntAct) [PMID 32814053]; PSMA1 (IntAct/BioGRID) [PMID 25416956]; PTPN12 (BIND/IntAct/BioGRID) [PMID 15231748]; RABEP2 (BioGRID) [PMID 33961781]; RARS1 (BioGRID) [PMID 29615496]; RASSF4 (IntAct/BioGRID) [PMID 32296183]; REEP6 (BioGRID) [PMID 33961781]; RET (BioGRID) [PMID 26638075]; RPS24 (BioGRID) [PMID 29615496]; RYBP (IntAct/BioGRID) [PMID 34316702]; SAPCD2 (BioGRID) [PMID 33961781]; SASS6 (BioGRID) [PMID 29615496]; SCCPDH (BioGRID) [PMID 33961781]; SCLT1 (IntAct/BioGRID) [PMID 26638075].
IFT20 interacts with SEC61B (BioGRID) [PMID 29615496]; SERINC1 (BioGRID) [PMID 33961781]; SH3BP5 (IntAct/BioGRID) [PMID 32296183]; SIKE1 (BioGRID) [PMID 33961781]; SLC25A11 (BioGRID) [PMID 29615496]; SPAG5 (BioGRID) [PMID 33961781]; SPC25 (BioGRID) [PMID 33961781]; SPRED1 (IntAct) [PMID 32814053]; STARD3 (HPRD) [PMID 16189514]; SYCE2 (IntAct/BioGRID) [PMID 32296183]; SYMPK (BioGRID) [PMID 33961781]; TARBP1 (BioGRID) [PMID 33961781]; TBCE (BioGRID) [PMID 33961781]; TKFC (BioGRID) [PMID 33961781]; TRAF3IP1 (IntAct/BioGRID) [PMID 17043677, 27173435, 29615496, 31413325]; TREX1 (BioGRID/HPRD) [PMID 16189514]; TRIP11 (BioGRID) [PMID 29615496]; TTC21A (IntAct) [PMID 30929735]; UBE2Q1 (BioGRID) [PMID 33961781]; UBE2W (BioGRID) [PMID 33961781]; USHBP1 (IntAct/BioGRID) [PMID 25416956]; USP22 (BioGRID) [PMID 33961781]; USP24 (BioGRID) [PMID 33961781]; USP30 (BioGRID) [PMID 33961781]; VPS18 (BioGRID) [PMID 33961781].
IFT20 interacts with VPS26A (BioGRID) [PMID 33961781]; VPS35 (BioGRID) [PMID 33961781]; WASF1 (IntAct/BioGRID) [PMID 25416956]; WASHC3 (IntAct/BioGRID) [PMID 25416956, 31515488]; WFS1 (IntAct) [PMID 32814053]; WTAP (BioGRID) [PMID 29615496]; XPO7 (BioGRID) [PMID 33961781]; ZDHHC17 (IntAct/BioGRID) [PMID 24705354].
IFT20 is in a complex with CLUAP1 (IntAct) [PMID 14681455, 22118932, 23945166, 26498262, 26980730, 29272450]; IFT172 (IntAct/CORUM) [PMID 14681455, 22118932, 23945166, 26498262, 26980730, 29272450]; IFT22 (IntAct/CORUM) [PMID 14681455, 22118932, 23945166, 26498262, 26980730, 29272450]; IFT25 (IntAct/CORUM) [PMID 14681455, 22118932, 23945166, 26498262, 26980730, 29272450]; IFT27 (IntAct/CORUM) [PMID 14681455, 22118932, 23945166, 26498262, 26980730, 29272450]; IFT46 (IntAct/CORUM) [PMID 14681455, 22118932, 23945166, 26498262, 26980730, 29272450]; IFT52 (IntAct/CORUM) [PMID 14681455, 22118932, 23945166, 26498262, 26980730, 29272450]; IFT56 (IntAct/CORUM) [PMID 14681455, 22118932, 23945166, 26498262, 26980730, 29272450]; IFT57 (IntAct/CORUM) [PMID 14681455, 22118932, 23945166, 26498262, 26980730, 29272450]; IFT70B (IntAct/CORUM) [PMID 14681455, 22118932, 23945166, 26498262, 26980730, 29272450]; IFT74 (IntAct/CORUM) [PMID 14681455, 22118932, 23945166, 26498262, 26980730, 29272450]; IFT80 (IntAct/CORUM) [PMID 14681455, 22118932, 23945166, 26498262, 26980730, 29272450]; IFT81 (IntAct/CORUM) [PMID 14681455, 22118932, 23945166, 26498262, 26980730, 29272450]; IFT88 (IntAct/CORUM) [PMID 14681455, 22118932, 23945166, 26498262, 26980730, 29272450]; TRAF3IP1 (IntAct/CORUM) [PMID 14681455, 22118932, 23945166, 26498262, 26980730, 29272450].